Organism: Mus musculus (genes given as human orthologs)
Source: Harmonizome dataset ENCODE Histone Modification Site Profiles (part 2 of 3)
Set type: histone modification site profile
Association: gene-histone modification site profile associations by modification of histone near gene in cell line
Measurement: histone DNA-binding by ChIP-seq

Genes, continued:
GTSE1, GTSF1, GXYLT1, GYS1, GZMB, H1-1, H1-10, H1-2, H1-3, H1-4, H1-5, H1-6, H2AC11, H2AC12, H2AC13, H2AC15, H2AC20, H2AC21, H2AC4, H2AC6, H2AC8, H2AZ1, H2AZ2, H2BC11, H2BC12,
H2BC13, H2BC14, H2BC15, H2BC17, H2BC21, H2BC27P, H2BC3, H2BC4, H2BC6, H2BC8, H2BC9, H2BP2, H3-3B, H3-5, H3C1, H3C10, H3C11, H3C2, H3C3, H3C4, H3C6, H3C7, H4C1, H4C11, H4C13,
H4C14, H4C16, H4C2, H4C3, H4C4, H4C6, H4C9, H6PD, HAAO, HABP4, HACD1, HACL1, HACL2, HADH, HADHA, HADHB, HAGH, HAL, HAMP, HAP1, HAPLN4, HAPSTR1, HARBI1, HARS1, HARS2,
HAS3, HAUS1, HAUS2, HAUS3, HAUS4, HAUS5, HAUS6, HAUS7, HAVCR2, HAX1, HBB, HBE1, HBEGF, HBP1, HBQ1, HBS1L, HBZ, HCAR1, HCFC2, HCLS1, HCN3, HCRT, HCST, HDAC1, HDAC11,
HDAC2, HDAC3, HDAC4, HDAC5, HDAC6, HDC, HDDC2, HDGFL2, HDHD2, HDHD5, HDIP1, HDLBP, HEATR1, HEATR3, HEATR5A, HEATR5B, HEATR6, HEBP1, HECA, HECTD2, HECTD3, HECTD4, HECW1, HEG1, HELB,
HELLS, HELT, HELZ, HEMK1, HEMK2, HERC1, HERC2, HERC3, HERPUD2, HES1, HES2, HES6, HEXB, HEXD, HEXIM1, HEY2, HGS, HGSNAT, HHEX, HIBADH, HIBCH, HIC1, HID1, HIF1A, HIF1AN,
HIGD2A, HIKESHI, HILPDA, HINFP, HINT1, HINT3, HIP1, HIP1R, HIPK1, HIPK4, HIVEP2, HLA-A, HLA-DMB, HLA-E, HLA-F, HLF, HLTF, HLX, HMBOX1, HMBS, HMCES, HMCN1, HMG20A, HMG20B, HMGB1,
HMGB3, HMGCL, HMGCLL1, HMGCR, HMGN2, HMGXB3, HMGXB4, HMOX2, HMX2, HNRNPA3, HNRNPC, HNRNPD, HNRNPF, HNRNPH1, HNRNPLL, HNRNPR, HNRNPUL1, HNRNPUL2, HOATZ, HOGA1, HOMER1, HOMER2, HOMER3, HOOK3, HORMAD1,
HORMAD2, HOTAIR, HOXB13, HOXC10, HOXC12, HOXC8, HOXC9, HP1BP3, HPCA, HPDL, HPF1, HPS1, HPS3, HPS4, HPS6, HR, HRAS, HRC, HRCT1, HRH3, HRH4, HROB, HS1BP3, HS2ST1, HS3ST6,
HSBP1, HSCB, HSD11B2, HSD17B10, HSD17B12, HSD17B4, HSD17B7, HSD17B8, HSD3B7, HSDL1, HSDL2, HSF1, HSF4, HSH2D, HSP90AB1, HSP90B1, HSPA12B, HSPA13, HSPA14, HSPA1A, HSPA1B, HSPA1L, HSPA2, HSPA4, HSPA4L,
HSPA5, HSPA8, HSPA9, HSPB9, HSPBP1, HSPH1, HTR5BP, HTRA4, HUS1, HUS1B, HVCN1, HYAL2, HYAL3, HYCC1, HYCC2, HYOU1, HYPK, IARS2, IBTK, ICA1, ICA1L, ICAM1, ICAM2, ICE2, ICMT,
ID3, IDE, IDH1, IDH3A, IDH3B, IDI1, IDNK, IER3, IER3IP1, IER5, IFI30, IFIH1, IFIT2, IFITM3, IFNGR1, IFNL2, IFNL3, IFRD1, IFT122, IFT172, IFT22, IFT25, IFT27, IFT38, IFT46,
IFT52, IFT54, IFT56, IFT57, IFT70A, IFT70B, IFT74, IFT81, IFT88, IFTAP, IGBP1, IGDCC4, IGF2R, IGFBP4, IGFLR1, IGHMBP2, IK, IKBIP, IKBKB, IKBKG, IKZF1, IKZF3, IKZF4, IKZF5, IL10RA,
IL10RB, IL11RA, IL12RB2, IL15RA, IL17B, IL17C, IL17RA, IL17RC, IL18BP, IL18R1, IL1A, IL1B, IL1R1, IL1R2, IL1RAP, IL20, IL23A, IL27, IL27RA, IL2RG, IL36R, IL3RA, IL40, IL4I1, IL5RA,
IL6ST, IL7, ILF2, ILF3, ILK, IMMP1L, IMMP2L, IMMT, IMP3, IMPACT, IMPDH1, INAFM1, INCA1, INCENP, ING1, ING3, ING4, ING5, INHA, INHBC, INHBE, INO80, INO80B, INO80C, INO80D,
INPP1, INPP4A, INPP5A, INPP5B, INPP5E, INPP5F, INPP5K, INPPL1, INSIG1, INSL3, INSL6, INTS10, INTS11, INTS12, INTS13, INTS14, INTS2, INTS4, INTS5, INTS6, INTS6L, INTS8, INTS9, INTU, INVS,
IP6K1, IP6K3, IPMK, IPO11, IPO13, IPO5, IPO8, IPO9, IPPK, IQCB1, IQCC, IQCE, IQCF3, IQCF5, IQCH, IQGAP2, IQGAP3, IRAK1BP1, IRAK3, IRAK4, IREB2, IRF2, IRF2BP1, IRF4, IRF6,
IRF7, IRF9, IRGC, IRGM, IRGQ, ISCA1, ISCA2, ISCU, ISG20, ISG20L2, ISL2, ISLR, ISLR2, ISOC1, ISOC2, IST1, ISYNA1, ITCH, ITFG1, ITFG2, ITGA6, ITGA8, ITGAE, ITGAL, ITGAV,
ITGB1BP1, ITGB3BP, ITGB4, ITGB5, ITGB8, ITIH1, ITIH4, ITPA, ITPKA, ITPKB, ITPR1, ITPR2, ITPR3, ITPRID2, ITPRIP, ITSN1, ITSN2, IVD, IWS1, JADE2, JAGN1, JAK3, JKAMP, JMJD1C, JMJD4,
JMY, JOSD2, JPH1, JPH2, JPT2, JRK, JSRP1, JTB, JUN, JUNB, JUND, JUP, KANK2, KANK3, KANSL1L, KANSL2, KANSL3, KARS1, KAT14, KAT2A, KAT2B, KAT6A, KAT6B, KAT7, KAT8,
KATNA1, KATNAL2, KATNB1, KATNBL1, KATNIP, KAZALD1, KBTBD13, KBTBD2, KBTBD3, KBTBD4, KBTBD6, KBTBD7, KBTBD8, KCMF1, KCNA7, KCNAB3, KCNC1, KCND1, KCNH3, KCNH4, KCNH6, KCNJ14, KCNK13, KCNK4, KCNK7,
KCNMB4, KCNQ1OT1, KCNQ4, KCNQ5, KCNS3, KCP, KCTD10, KCTD11, KCTD12, KCTD13, KCTD17, KCTD18, KCTD2, KCTD20, KCTD21, KCTD3, KCTD5, KCTD6, KCTD7, KCTD9, KDELR1, KDM1B, KDM2A, KDM2B, KDM4A,
KDM4D, KDM5A, KDM7A, KDM8, KDR, KDSR, KEAP1, KEL, KHDRBS1, KHNYN, KHSRP, KIAA0232, KIAA0319, KIAA0319L, KIAA0753, KIAA1143, KIAA1191, KIAA1328, KIAA1549, KICS2, KIDINS220, KIF11, KIF13B, KIF14, KIF15,
KIF16B, KIF17, KIF18A, KIF18B, KIF1B, KIF1C, KIF20B, KIF22, KIF23, KIF24, KIF26A, KIF2A, KIF2C, KIF3A, KIF3B, KIF3C, KIF5B, KIF5C, KIF7, KIF9, KIFAP3, KIFC2, KIN, KISS1, KISS1R,
KIT, KIZ, KLC2, KLF10, KLF11, KLF14, KLF16, KLF2, KLF3, KLF6, KLHDC1, KLHDC10, KLHDC2, KLHDC3, KLHDC4, KLHDC7B, KLHDC8A, KLHDC8B, KLHDC9, KLHL10, KLHL12, KLHL18, KLHL2, KLHL20, KLHL24,
KLHL27, KLHL28, KLHL30, KLHL35, KLHL36, KLHL7, KLHL8, KLHL9, KLK10, KLRG1, KLRG2, KMT2A, KMT2B, KMT2C, KMT2E, KMT5A, KMT5B, KMT5C, KNSTRN, KPNA1, KPNA3, KPNA6, KPTN, KRABD3, KRAS,
KRCC1, KREMEN1, KREMEN2, KRI1, KRT8, KRTAP10-10, KRTAP10-4, KRTAP10-7, KRTAP16-1, KRTAP4-9, KRTAP5-1, KRTCAP2, KRTCAP3, KSR1, KTI12, KXD1, KYAT1, L2HGDH, L3HYPDH, L3MBTL1, L3MBTL2, LACTB, LAG3, LAGE3, LAIR1,
LAMB1, LAMB2, LAMC1, LAMP1, LAMTOR2, LAMTOR5, LANCL2, LANCL3, LAP3, LAPTM4A, LARP1, LARP1B, LARP7, LARS1, LARS2, LASP1, LAT2, LATS2, LAX1, LAYN, LBR, LBX2, LCA5, LCA5L, LCAT,
LCK, LCLAT1, LCMT1, LCMT2, LCN12, LCN2, LCORL, LCP2, LCT, LDB3, LDHC, LDLRAD3, LDLRAD4, LEFTY1, LEFTY2, LENEP, LENG1, LENG8, LENG9, LEO1, LETMD1, LGALS2, LGALS3, LGALS7, LGALS8,
LGI3, LGMN, LGR4, LGR6, LHB, LHFPL5, LHFPL6, LHPP, LHX1, LHX2, LHX3, LHX4, LHX9, LIAS, LIG1, LIG3, LIG4, LILRA6, LILRB3, LIMD1, LIME1, LIMK1, LIN37, LIN52, LIN7B,
LIN9, LINGO3, LINS1, LIPT1, LIPT2, LITAF, LKAAEAR1, LLGL1, LLGL2, LLPH, LMAN1, LMAN1L, LMAN2L, LMBR1, LMBR1L, LMBRD1, LMBRD2, LMF2, LMLN, LMNA, LMNB2, LMO2, LMO4, LMTK1, LMTK2,
LMTK3, LNPEP, LNPK, LNX1, LOC100129924, LOC100130301, LOC100130705, LOC100505767, LOC100652824, LOC101929469, LOC102723903, LOC646862, LOC648044, LOC728392, LOC730159, LOC81691, LONP2, LONRF2, LOXL3, LPAR2, LPAR6, LPCAT3, LPCAT4, LPIN2, LPIN3,
LPL, LPXN, LRBA, LRCH3, LRCH4, LRCOL1, LRFN4, LRG1, LRGUK, LRIG1, LRIG2, LRP1, LRP11, LRP12, LRP2, LRP2BP, LRP4, LRP6, LRPAP1, LRPPRC, LRR1, LRRC10, LRRC10B, LRRC14B, LRRC20,
LRRC23, LRRC24, LRRC25, LRRC26, LRRC27, LRRC28, LRRC39, LRRC3C, LRRC40, LRRC42, LRRC45, LRRC46, LRRC49, LRRC56, LRRC57, LRRC66, LRRC75A, LRRC75B, LRRCC1, LRRFIP2, LRRIQ3, LRRN2, LRRN4, LRRN4CL, LRTOMT,
LRWD1, LSM1, LSM11, LSM12, LSM14A, LSM14B, LSM2, LSM3, LSM4, LSM5, LSM6, LSP1, LST1, LTA, LTA4H, LTB, LTBP2, LTBP3, LTC4S, LTK, LTV1, LUC7L, LUC7L2, LUC7L3, LURAP1,
LXN, LY6G5B, LY6G6C, LY6G6D, LY6G6F, LY75, LY96, LYAR, LYN, LYPD1, LYPD8, LYPLA1, LYRM1, LYRM2, LYRM4, LYRM7, LYSET, LYSMD3, LYST, LZIC, LZTR1, LZTS1, LZTS2, MAB21L2, MAB21L4,
MACIR, MACROD1, MACROH2A1, MAD1L1, MAD2L1BP, MAD2L2, MADCAM1, MADD, MAF1, MAFA, MAFG, MAGEB3, MAGED1, MAGEE1, MAGI1, MAGIX, MAGOH, MAIP1, MAK16, MALL, MALSU1, MALT1, MAN1A2, MAN1B1, MAN1C1,
MAN2C1, MANBA, MANBAL, MANEA, MANSC1, MAOA, MAP1A, MAP1LC3A, MAP1LC3B, MAP1S, MAP2K1, MAP2K2, MAP2K4, MAP2K5, MAP3K1, MAP3K10, MAP3K12, MAP3K2, MAP3K20, MAP3K3, MAP3K4, MAP3K7, MAP3K8, MAP3K9, MAP4,
MAP4K2, MAP4K5, MAP7, MAPDA, MAPK11, MAPK13, MAPK15, MAPK1IP1L, MAPK7, MAPK8, MAPK8IP3, MAPK9, MAPKAPK3, MAPKAPK5, MAPKBP1, MAPRE1, MAPRE2, MAPRE3, MAPT, MARCHF3, MARCHF5, MARCHF7, MARCHF8, MARCKS, MARCKSL1,
MARF1, MARK2, MARK4, MARS2, MARVELD1, MARVELD2, MASP2, MAST1, MAST2, MASTL, MATCAP1, MATCAP2, MATK, MATN1, MATR3, MAU2, MAVS, MBD4, MBIP, MBLAC1, MBLAC2, MBNL2, MBOAT2, MBOAT7, MBP,
MBTPS2, MCAM, MCAT, MCCC1, MCCC2, MCEE, MCFD2, MCIDAS, MCM10, MCM2, MCM3, MCM3AP, MCM4, MCM8, MCMBP, MCMDC2, MCOLN1, MCPH1, MCRIP2, MCRS1, MCTP1, MCTS2, MCU, MCUR1, MDC1,
MDGA1, MDH1, MDH1B, MDM2, MDN1, MDP1, ME1, MEA1, MEAF6, MEAK7, MECR, MED1, MED10, MED11, MED12, MED13, MED14, MED15, MED17, MED18, MED19, MED21, MED26, MED27, MED28,
MED30, MED31, MED4, MED6, MED7, MED9, MEF2A, MEF2B, MEGF8, MEI4, MEIOB, MEIS1, MEIS3, MELK, MEMO1, MEN1, MEOX2, MEPCE, MERTK, MESP1, METAP1, METRNL, METTL1, METTL14, METTL16,
METTL17, METTL18, METTL21A, METTL22, METTL25B, METTL26, METTL3, METTL5, METTL9, MEX3B, MEX3C, MFAP2, MFAP3, MFAP3L, MFAP5, MFF, MFGE8, MFN1, MFN2, MFNG, MFSD1, MFSD11, MFSD2A, MFSD6, MFSD8,
MGA, MGARP, MGAT2, MGAT4B, MGLL, MGMT, MGRN1, MGST3, MIAT, MIB1, MIB2, MICAL3, MICALL1, MICOS10, MICU2, MICU3, MIDEAS, MIEF2, MIEN1, MIER1, MIER3, MIF, MIF4GD, MIGA1, MIGA2,
MILR1, MIMS1, MINDY2, MINDY3, MIOS, MIP, MIPEP, MIPOL1, MIR106B, MIR1224, MIR1247, MIR1249, MIR125A, MIR127, MIR129-1, MIR1306, MIR130A, MIR130B, MIR132, MIR136, MIR141, MIR143, MIR145, MIR146B, MIR148A,
MIR148B, MIR149, MIR150, MIR152, MIR17HG, MIR181C, MIR181D, MIR191, MIR192, MIR193B, MIR194-2, MIR195, MIR199B, MIR19A, MIR200C, MIR203A, MIR208A, MIR20A, MIR21, MIR212, MIR219A1, MIR22, MIR23B, MIR24-1, MIR25,
MIR27B, MIR2861, MIR301A, MIR301B, MIR3064, MIR3065, MIR30A, MIR330, MIR338, MIR33A, MIR340, MIR345, MIR34B, MIR34C, MIR375, MIR3960, MIR423, MIR424, MIR425, MIR431, MIR432, MIR433, MIR449C, MIR450B, MIR484,
MIR499A, MIR503, MIR5100, MIR542, MIR671, MIR7-2, MIR760, MIR762, MIR877, MIR9-1, MIR9-2, MIR92A1, MIR92B, MIR93, MIR99B, MIRLET7E, MIRLET7I, MIS12, MIS18A, MIS18BP1, MISO1, MISP, MIXL1, MKI67, MKKS,
MKLN1, MKRN1, MKRN2OS, MKRN3, MKS1, MLANA, MLF2, MLH1, MLH3, MLKL, MLLT10, MLLT3, MLLT6, MLST8, MLXIP, MLXIPL, MLYCD, MMAA, MMAB, MMACHC, MMD, MMGT1, MMP11, MMP14, MMP15,
MMP17, MMP21, MMP24, MMP27, MMP9, MMRN2, MMS19, MMS22L, MNAT1, MND1, MNMIP1, MNX1, MOAP1, MOB1A, MOB2, MOB3C, MOB4, MOCOS, MOCS2, MOCS3, MOG, MOGAT2, MOGS, MON1A, MON1B,
MON2, MORC2, MORC4, MORN1, MORN2, MORN3, MORN4, MOS, MOSMO, MOV10, MPC1, MPC2, MPHOSPH6, MPHOSPH8, MPHOSPH9, MPI, MPIG6B, MPND, MPP1, MPP2, MPP3, MPP7, MPRIP, MPV17, MPZ,
MPZL2, MR1, MRC2, MRE11, MREG, MRFAP1, MRGBP, MRGPRE, MRGPRF, MRI1, MRM2, MRM3, MRNIP, MRO, MROH1, MROH5, MROH8, MRPL1, MRPL10, MRPL11, MRPL13, MRPL14, MRPL15, MRPL16, MRPL17,
MRPL19, MRPL21, MRPL22, MRPL23, MRPL27, MRPL3, MRPL32, MRPL33, MRPL34, MRPL35, MRPL36, MRPL38, MRPL39, MRPL42, MRPL44, MRPL45, MRPL46, MRPL47, MRPL48, MRPL50, MRPL51, MRPL54, MRPL55, MRPL57, MRPL58,
MRPL9, MRPS10, MRPS11, MRPS12, MRPS14, MRPS16, MRPS17, MRPS18A, MRPS2, MRPS21, MRPS22, MRPS23, MRPS24, MRPS26, MRPS28, MRPS30, MRPS33, MRPS34, MRPS35, MRPS5, MRPS6, MRRF, MRS2, MRTFA, MRTFB,
MRTO4, MS4A2, MS4A6A, MSANTD2, MSANTD4, MSH2, MSH3, MSH5, MSH6, MSL2, MSL3, MSLN, MSLNL, MSMB, MSRB1, MST1R, MSTN, MT3, MT4, MTA3, MTARC2, MTBP, MTCH2, MTCL3, MTDH,
MTERF2, MTERF3, MTFMT, MTFR1, MTFR1L, MTFR2, MTHFD2L, MTHFS, MTHFSD, MTIF2, MTIF3, MTMR1, MTMR10, MTMR11, MTMR14, MTMR2, MTMR3, MTMR9, MTO1, MTOR, MTPAP, MTR, MTRES1, MTREX, MTRF1,
MTRF1L, MTRFR, MTSS2, MTTP, MTUS1, MTX2, MUC1, MUC20, MUSTN1, MUTYH, MVB12A, MVD, MVK, MVP, MX2, MXD1, MXD4, MXRA7, MXRA8, MYADML2, MYB, MYBL1, MYBPC3, MYCBP, MYCBP2,
MYCL, MYD88, MYG1, MYH11, MYH7, MYL12A, MYL12B, MYLK3, MYNN, MYO19, MYO1A, MYO1G, MYO5A, MYO6, MYO7A, MYO9A, MYOG, MYORG, MYOZ1, MYPOP, MYRF, MYSM1, MYZAP, MZB1, MZF1,
MZT2A, N4BP2, N4BP2L1, N4BP2L2, N4BP3, NAA16, NAA25, NAA30, NAA35, NAA38, NAA40, NAA60, NAA80, NAAA, NAALADL1, NAB1, NABP2, NACA, NACC1, NACC2, NADK, NADSYN1, NAE1, NAF1, NAGA,
NAGK, NAGLU, NAGPA, NAGS, NAIP, NAMPT, NANOS1, NANOS2, NANP, NAP1L1, NAPEPLD, NAPG, NAPSA, NARF, NARS1, NARS2, NASP, NAT10, NAT2, NAT8, NAT9, NATD1, NAV1, NAXD, NAXE,
NBAS, NBEAL1, NBL1, NBR1, NCAPD2, NCAPG, NCAPG2, NCAPH2, NCBP1, NCCRP1, NCDN, NCEH1, NCF1, NCF2, NCF4, NCK1, NCKAP1, NCKAP1L, NCKAP5L, NCKIPSD, NCOA1, NCOA2, NCOA3, NCOA5, NCOA7,
NCOR1, NCSTN, NDC1, NDC80, NDE1, NDEL1, NDFIP1, NDFIP2, NDRG1, NDRG2, NDRG3, NDRG4, NDUFA12, NDUFA13, NDUFA2, NDUFA3, NDUFA5, NDUFA9, NDUFAB1, NDUFAF1, NDUFAF2, NDUFAF3, NDUFAF4, NDUFAF5, NDUFAF6,
NDUFB10, NDUFB2, NDUFB3, NDUFB4, NDUFB5, NDUFB6, NDUFB7, NDUFB8, NDUFC1, NDUFC2, NDUFS1, NDUFS2, NDUFS3, NDUFS4, NDUFS5, NDUFS6, NDUFV2, NDUFV3, NECAB1, NECAB2, NECAB3, NECAP1, NEDD1, NEFH, NEIL1,
NEIL2, NEIL3, NEK1, NEK2, NEK3, NEK4, NEK5, NEK7, NEK8, NEK9, NELFA, NELFCD, NELFE, NEMF, NEMP1, NENF, NES, NET1, NEU1, NEU4, NEURL1B, NEURL2, NEURL3, NEUROG2, NF1,
NFASC, NFAT5, NFATC1, NFATC2IP, NFATC3, NFATC4, NFIX, NFKBIA, NFKBIB, NFKBIE, NFKBIL1, NFKBIZ, NFRKB, NFS1, NFU1, NFX1, NFXL1, NFYB, NGDN, NGFR, NGRN, NHERF2, NHERF4, NHLRC3, NHLRC4,
NHSL1, NIBAN1, NIBAN2, NICN1, NID2, NIF3L1, NIFK, NIN, NINJ2, NINL, NIP7, NIPA2, NIPAL1, NIPAL3, NIPBL, NIPSNAP1, NIPSNAP3B, NIT1, NIT2, NKAIN1, NKAPD1, NKAPL, NKIRAS1, NKIRAS2, NKRF,
NKTR, NKX2-3, NKX2-8, NKX3-2, NKX6-3, NLE1, NLGN2, NLN, NLRC3, NLRX1, NMD3, NME2, NME3, NME4, NME5, NME6, NME7, NMNAT1, NMNAT2, NMNAT3, NMRK2, NMT1, NMT2, NNT, NOA1,
NOC3L, NOC4L, NOD1, NOL10, NOL11, NOL7, NOL8, NOL9, NOM1, NONO, NOP14, NOP16, NOP56, NOS1AP, NOS3, NOTCH1, NOTCH4, NOTO, NOTUM, NOVA1, NOXA1, NOXO1, NOXRED1, NPAT, NPBWR1,
NPC1, NPC2, NPEPL1, NPEPPS, NPHP1, NPHP3, NPL, NPLOC4, NPM3, NPNT, NPPC, NPR1, NPR2, NPRL3, NPTN, NPTX1, NQO1, NQO2, NR0B2, NR1D2, NR1H2, NR1H3, NR1I3, NR2C1, NR2C2AP,
NR2E1, NR2E3, NR2F6, NR3C1, NR3C2, NR4A2, NR5A1, NR6A1, NRARP, NRAS, NRBP2, NRCAM, NRDC, NRF1, NRG4, NRIP1, NRIP3, NRN1L, NRP2, NRROS, NRXN2, NRXN3, NSA2, NSF, NSFL1C,
NSL1, NSMAF, NSMCE2, NSMCE4A, NSMF, NSRP1, NSUN3, NSUN4, NSUN5, NSUN6, NT5C, NT5C3A, NT5C3B, NT5DC1, NT5M, NTAN1, NTAQ1, NTF4, NTHL1, NTMT1, NTSR1, NUB1, NUBP1, NUBPL, NUCB2,
NUCKS1, NUDCD1, NUDCD3, NUDT1, NUDT13, NUDT15, NUDT16, NUDT16L1, NUDT17, NUDT18, NUDT2, NUDT22, NUDT3, NUDT4, NUDT5, NUDT6, NUDT8, NUDT9, NUF2, NUFIP1, NUFIP2, NUMA1, NUMB, NUMBL, NUP107,
NUP133, NUP153, NUP155, NUP160, NUP188, NUP35, NUP37, NUP42, NUP43, NUP58, NUP88, NUP93, NUP98, NUPR1, NUPR2, NUSAP1, NVL, NWD1, NXF1, NXN, NXPE2, NXPE3, NXPH3, NXPH4, NYNRIN,
OAS2, OAS3, OASL, OAT, OAZ2, OBI1, OBSCN, OBSL1, OCEL1, OCIAD2, OCLN, ODC1, ODF1, ODF2, ODF2L, OFD1, OGA, OGDHL, OGFOD3, OGFR, OGFRL1, OGG1, OIP5, OLFM2, OLFML2A,
OLFML3, OLIG1, OMA1, OMP, ONECUT3, OOSP1, OPA1, OPA3, OPN3, OR10H1, OR13J1, OR2AT4, OR2H2, OR2V1, OR2W3, OR4E2, OR5K2, OR6B3, OR6K2, ORAI1, ORAI2, ORAI3, ORC1, ORC3, ORMDL2,
OSBP, OSBPL11, OSBPL1A, OSBPL2, OSBPL7, OSBPL8, OSBPL9, OSCAR, OSCP1, OSER1, OSGEP, OSGEPL1, OSGIN1, OSGIN2, OSM, OSMR, OSR2, OST4, OSTC, OSTM1, OTP, OTUB1, OTUD3, OTUD4, OTUD6B,
OTUD7B, OTX1, OVCA2, OVOL1, OXA1L, OXCT1, OXLD1, OXSR1, P2RX1, P2RX2, P2RX3, P2RX4, P2RX5, P2RY1, P3H1, P4HB, P4HTM, PABIR1, PABIR2, PABPC1, PABPN1, PACC1, PACRG, PACRGL, PACS2,
PACSIN1, PACSIN2, PACSIN3, PADI1, PADI2, PADI3, PADI6, PAF1, PAFAH1B1, PAFAH1B2, PAFAH2, PAICS, PAIP2, PAIP2B, PAK1IP1, PAK2, PAK4, PALB2, PALD1, PALM, PALS2, PAM16, PAN2, PAN3, PANK1,
PANK2, PAPOLA, PAPOLG, PAPSS1, PAPSS2, PAQR3, PAQR5, PAQR7, PAQR8, PARD6B, PARG, PARL, PARP1, PARP11, PARP14, PARP2, PARP4, PARP6, PARP9, PARPBP, PARS2, PASK, PATL1, PATL2, PAWR,
PAX3, PAX6, PAX9, PAXBP1, PAXIP1, PBK, PBX3, PBX4, PC, PCBD2, PCBP1, PCBP4, PCCA, PCCB, PCDH1, PCDH7, PCDH8, PCDHA1, PCDHA10, PCDHA12, PCDHA2, PCDHA3, PCDHA4, PCDHA5, PCDHB12,
PCDHB14, PCDHB3, PCDHB6, PCDHGB2, PCDHGB4, PCDHGB6, PCDHGB7, PCDHGC5, PCED1A, PCF11, PCGF1, PCGF3, PCGF6, PCIF1, PCK2, PCLAF, PCMT1, PCMTD1, PCMTD2, PCNX1, PCNX4, PCOLCE, PCSK7, PCTP, PCYOX1,
PCYOX1L, PCYT1B, PDAP1, PDCD1, PDCD10, PDCD2, PDCD4, PDCD5, PDCD6, PDCL, PDCL3, PDE11A, PDE12, PDE2A, PDE4A, PDE4C, PDE6D, PDE6G, PDE6H, PDE7A, PDF, PDGFB, PDGFRA, PDHB, PDHX,
PDIA3, PDIA5, PDIA6, PDIK1L, PDK1, PDK2, PDLIM2, PDLIM5, PDP1, PDP2, PDPK1, PDPR, PDRG1, PDS5B, PDSS1, PDXDC1, PDXP, PDZD9, PDZK1, PEAR1, PECAM1, PEF1, PEG3, PELI1, PELI3,
PELO, PELP1, PEPD, PER1, PER3, PES1, PET100, PET117, PEX1, PEX11A, PEX11B, PEX11G, PEX12, PEX13, PEX14, PEX19, PEX2, PEX26, PEX3, PEX5, PEX6, PF4, PFDN1, PFDN2, PFDN5,
PFDN6, PFKFB4, PFKM, PFN3, PGAM2, PGAP2, PGAP3, PGAP4, PGBD1, PGD, PGF, PGGHG, PGGT1B, PGK1, PGLYRP1, PGM1, PGM2L1, PGM3, PGPEP1, PGRMC1, PGRMC2, PHAF1, PHAX, PHC1, PHC3,
PHETA1, PHF12, PHF13, PHF14, PHF20, PHF20L1, PHF21A, PHF24, PHF7, PHF8, PHIP, PHKA1, PHKB, PHKG1, PHKG2, PHLDA2, PHLDB1, PHLDB3, PHLPP1, PHLPP2, PHOSPHO2, PHTF1, PHYH, PHYHD1, PI4K2A,
PI4K2B, PI4KA, PIANP, PIAS1, PIAS2, PIAS3, PIAS4, PIBF1, PICALM, PICK1, PIERCE1, PIERCE2, PIF1, PIGB, PIGF, PIGG, PIGK, PIGL, PIGM, PIGN, PIGP, PIGQ, PIGR, PIGT, PIGU,
PIGW, PIGX, PIGY, PIGZ, PIH1D2, PIK3AP1, PIK3C2A, PIK3C2B, PIK3C3, PIK3CB, PIK3CG, PIK3IP1, PIK3R1, PIK3R4, PIKFYVE, PILRA, PILRB, PIM2, PIM3, PIN1, PIN4, PINK1, PINLYP, PINX1, PIP4K2B,
PIP4P1, PIP4P2, PIP5K1A, PIP5K1B, PIPOX, PISD, PITHD1, PITPNA, PITPNB, PITPNM1, PITPNM2, PITRM1, PITX3, PIWIL4, PJA1, PKD1, PKD1L2, PKD1L3, PKD2L1, PKHD1L1, PKIG, PKLR, PKMYT1, PKN3, PKNOX1,
PKP2, PKP3, PLA1A, PLA2G10, PLA2G15, PLA2G1B, PLA2G3, PLAA, PLAC8, PLAG1, PLAGL1, PLAUR, PLB1, PLBD2, PLCB2, PLCB3, PLCD4, PLCG1, PLCH2, PLD2, PLD4, PLEK2, PLEKHA2, PLEKHA3, PLEKHA6,
PLEKHA8, PLEKHB1, PLEKHB2, PLEKHD1, PLEKHF1, PLEKHF2, PLEKHG5, PLEKHH1, PLEKHJ1, PLEKHM1, PLEKHM2, PLEKHM3, PLEKHO2, PLEKHS1, PLET1, PLIN2, PLIN3, PLIN4, PLIN5, PLK1, PLK3, PLK4, PLK5, PLLP, PLOD1,
PLP2, PLPBP, PLPP1, PLPP2, PLPP5, PLPP6, PLPP7, PLRG1, PLS1, PLSCR1, PLSCR2, PLSCR5, PLTP, PLVAP, PLXDC1, PLXNA1, PLXNB1, PLXND1, PM20D1, PML, PMM1, PMM2, PMPCB, PMVK, PNP,
PNPLA1, PNPLA2, PNPLA6, PNPLA8, PNPT1, PNRC1, PNRC2, POC1A, POC5, PODNL1, POFUT2, POFUT3, POGLUT2, POLA1, POLB, POLD1, POLDIP2, POLE, POLE2, POLE4, POLG, POLK, POLL, POLN, POLQ,
POLR1B, POLR1E, POLR1G, POLR1H, POLR1HASP, POLR2B, POLR2D, POLR2F, POLR2I, POLR2K, POLR2M, POLR3A, POLR3B, POLR3C, POLR3D, POLR3F, POLR3G, POLR3K, POLRMT, POM121, POMGNT1, POMK, POMP, POMT1, POMT2,
PON1, PON2, PON3, POP1, POP5, POP7, POR, PORCN, POT1, POU2F1, POU2F2, POU5F1, PPA1, PPA2, PPARA, PPARD, PPAT, PPBP, PPCDC, PPCS, PPDPF, PPEF2, PPFIA1, PPFIA4, PPFIBP1,
PPHLN1, PPIA, PPIB, PPID, PPIE, PPIF, PPIG, PPIH, PPIL2, PPIL4, PPIL6, PPIP5K2, PPM1B, PPM1D, PPM1F, PPM1G, PPM1J, PPM1K, PPM1M, PPM1N, PPME1, PPP1CB, PPP1CC, PPP1R11, PPP1R12A,
PPP1R12B, PPP1R12C, PPP1R13L, PPP1R18, PPP1R1A, PPP1R1B, PPP1R2, PPP1R21, PPP1R36, PPP1R3C, PPP1R3E, PPP1R3F, PPP1R3G, PPP1R42, PPP1R8, PPP2CA, PPP2CB, PPP2R1A, PPP2R2A, PPP2R2D, PPP2R5B, PPP2R5C, PPP2R5D, PPP2R5E, PPP3CA,
PPP3CB, PPP3R1, PPP4R1, PPP4R3A, PPP4R3B, PPP6R2, PPP6R3, PPT1, PPT2, PPTC7, PPY, PQBP1, PRAF2, PRAG1, PRAM1, PRAMEF8, PRC1, PRCC, PRCP, PRDM1, PRDM10, PRDM15, PRDM2, PRDM4, PRDM9,
PRDX1, PRDX4, PRDX5, PRDX6, PRELID3A, PRELID3B, PREP, PREPL, PREX1, PRG3, PRICKLE3, PRIM1, PRIM2, PRIMA1, PRIMPOL, PRKAB2, PRKACB, PRKAG3, PRKAR1A, PRKAR2B, PRKCE, PRKCI, PRKD2, PRKDC, PRKG1,
PRKN, PRKRA, PRKRIP1, PRMT1, PRMT2, PRMT2IP, PRMT3, PRMT5, PRMT6, PRMT7, PRMT9, PRND, PRNP, PROB1, PROCR, PRODH, PRORP, PROS1, PROZ, PRPF18, PRPF19, PRPF3, PRPF38A, PRPF38B, PRPF40A,
PRPF40B, PRPF8, PRPH, PRPS1, PRPS2, PRPSAP1, PRPSAP2, PRR11, PRR12, PRR13, PRR14, PRR14L, PRR15L, PRR18, PRR19, PRR3, PRR7, PRRC2A, PRRC2B, PRRC2C, PRRG2, PRRG4, PRRT2, PRRT3, PRRT4,
PRSS33, PRSS36, PRSS38, PRSS42P, PRSS44P, PRSS56, PRSS57, PRSS8, PRTG, PRTN3, PRX, PRXL2A, PRXL2B, PRXL2C, PSAP, PSAT1, PSD3, PSD4, PSEN2, PSENEN, PSIP1, PSMA1, PSMA2, PSMA5, PSMB1,
PSMB11, PSMB3, PSMB4, PSMB6, PSMB7, PSMB8, PSMB9, PSMC2, PSMC3IP, PSMC5, PSMD1, PSMD11, PSMD13, PSMD2, PSMD4, PSMD5, PSMD7, PSMD8, PSMD9, PSME3, PSME3IP1, PSME4, PSMF1, PSMG1, PSMG2,
PSMG4, PSORS1C2, PSPH, PSRC1, PSTK, PTAFR, PTAR1, PTBP3, PTCD1, PTCH1, PTCH2, PTDSS1, PTDSS2, PTEN, PTER, PTGDR2, PTGER3, PTGES, PTGES2, PTGES3L, PTGIR, PTGR1, PTGS1, PTH2, PTK2,
PTK7, PTMS, PTP4A1, PTPA, PTPMT1, PTPN1, PTPN12, PTPN18, PTPN2, PTPN23, PTPN4, PTPN9, PTPRN2, PTRH1, PTRH2, PTRHD1, PTS, PUM1, PUM2, PUM3, PURA, PURG, PUS1, PUS3, PUS7L,
PUSL1, PWP1, PWWP2A, PXK, PXMP4, PXT1, PYCARD, PYCR1, PYCR2, PYGB, PYGL, PYGM, PYGO2, PYROXD1, PYROXD2, PYURF, PYY, QARS, QDPR, QKI, QNG1, QPCTL, QPRT, QRFP, QRSL1,
QSER1, QSOX1, QTGAL, QTRT2, R3HCC1, R3HCC1L, R3HDM1, R3HDM4, RAB11A, RAB11FIP2, RAB11FIP3, RAB11FIP5, RAB13, RAB14, RAB15, RAB19, RAB1A, RAB21, RAB22A, RAB26, RAB27A, RAB28, RAB29, RAB30, RAB31,
RAB33B, RAB34, RAB3B, RAB3D, RAB3GAP1, RAB3IL1, RAB3IP, RAB40C, RAB42, RAB44, RAB4A, RAB4B, RAB5A, RAB5IF, RAB6A, RAB7B, RABAC1, RABEP1, RABEP2, RABGAP1, RABGAP1L, RABGEF1, RABGGTA, RABGGTB, RABIF,
RABL2A, RABL3, RABL6, RAC1, RAC3, RAD18, RAD21, RAD21L1, RAD23B, RAD50, RAD51, RAD51AP1, RAD51B, RAD51C, RAD51D, RAD52, RAD54B, RAD54L, RAD54L2, RAD9B, RADIL, RADX, RAF1, RAG2, RALA

Gene list: H3K4me1_G1E_mm9_3
